Organism: Homo sapiens
Source: GeneSigDB
Tissue: Prostate
Study organism: Human
Platform: affy_U133Plus2
Source paper: PMID 16357169, Table11

Genes (49):
- ADM (adrenomedullin)
- ADRB2 (adrenoceptor beta 2)
- AKAP12 (A-kinase anchoring protein 12)
- ATF3 (activating transcription factor 3)
- BIRC3 (baculoviral IAP repeat containing 3)
- C1orf116 (chromosome 1 open reading frame 116)
- CCL20 (C-C motif chemokine ligand 20)
- CCN1 (cellular communication network factor 1)
- CCN2 (cellular communication network factor 2)
- CD55 (CD55 molecule (Cromer blood group))
- CDKN1A (cyclin dependent kinase inhibitor 1A)
- CLDN1 (claudin 1)
- CXCL3 (C-X-C motif chemokine ligand 3)
- CXCL5 (C-X-C motif chemokine ligand 5)
- CXCL6 (C-X-C motif chemokine ligand 6)
- CXCL8 (C-X-C motif chemokine ligand 8)
- CXCR4 (C-X-C motif chemokine receptor 4)
- DAPP1 (dual adaptor of phosphotyrosine and 3-phosphoinositides 1)
- DUSP1 (dual specificity phosphatase 1)
- DUSP14 (dual specificity phosphatase 14)
- EDN1 (endothelin 1)
- ETS1 (ETS proto-oncogene 1, transcription factor)
- GBP1 (guanylate binding protein 1)
- HBEGF (heparin binding EGF like growth factor)
- ID2 (inhibitor of DNA binding 2)
- ID3 (inhibitor of DNA binding 3)
- IL1B (interleukin 1 beta)
- IL6 (interleukin 6)
- INHBA (inhibin subunit beta A)
- KRT17 (keratin 17)
- KRT6B (keratin 6B)
- MMP13 (matrix metallopeptidase 13)
- MYBL1 (MYB proto-oncogene like 1)
- MYL12A (myosin light chain 12A)
- NFKB2 (nuclear factor kappa B subunit 2)
- OLR1 (oxidized low density lipoprotein receptor 1)
- PTGS2 (prostaglandin-endoperoxide synthase 2)
- PTX3 (pentraxin 3)
- RGS4 (regulator of G protein signaling 4)
- SAMD4A (sterile alpha motif domain containing 4A)
- SERPINB2 (serpin family B member 2)
- SLC30A1 (solute carrier family 30 member 1)
- SNAPC1 (small nuclear RNA activating complex polypeptide 1)
- SOD2 (superoxide dismutase 2)
- STYK1 (STY kinase 1)
- TNFAIP3 (TNF alpha induced protein 3)
- TUFT1 (tuftelin 1)
- UGCG (UDP-glucose ceramide glucosyltransferase)
- USP53 (ubiquitin specific peptidase 53)

Signature: Prostate_Floryk05_57genes
Table 1. Common up-regulated genes expressed after 3-hour treatment with tributyrin and 6-hour treatment with MPA
